Pathway: glycolysis/gluconeogenesis pathway
Species: Homo sapiens
Database: Rat Genome Database Pathway Ontology annotations
Description: Those metabolic reactions involved in the energy-yielding conversion of glucose to pyruvate or in the formation of glucose from non-carbohydrate precursors such as pyruvate, lactate, citric acid cycle intermediates, the carbon skeleton of many amino acids. While many enzymes are shared by the two pathways, a few steps are carried out by pathway-specific enzymes. The two pathways are independently regulated.
Identifier: PW:0000025
Parent terms: is a glucose metabolic pathway
Child terms with annotated genes: glycolysis pathway (71); gluconeogenesis pathway (75)
Evidence codes: IEA electronic annotation; ISO sequence orthology

Genes annotated directly (4):
- FBP1 (fructose-bisphosphatase 1): IEA from KEGG; ISO PMID:14342527
- PCK1 (phosphoenolpyruvate carboxykinase 1): IEA from KEGG; ISO PMID:16125296
- PFKL (phosphofructokinase, liver type): IEA from KEGG; ISO PMID:14342527; ISO PMID:6458283
- MLXIPL (MLX interacting protein like): ISO PMID:11724780

Genes annotated directly: IEA from KEGG (61):
ACSS1 ACSS2 ADH1A ADH1B ADH1C ADH4 ADH5 ADH6 ADH7 ADPGK AKR1A1 ALDH1A3 ALDH1B1 ALDH2 ALDH3A1 ALDH3A2 ALDH3B1 ALDH3B2 ALDH7A1 ALDH9A1 ALDOA ALDOB ALDOC BPGM DLAT
DLD ENO1 ENO2 ENO3 FBP2 G6PC1 G6PC2 GALM GAPDH GAPDHS GCK GPI HK1 HK2 HK3 HKDC1 LDHA LDHAL6A LDHAL6B LDHB LDHC PCK2 PDHA1 PDHA2 PDHB
PFKM PFKP PGAM1 PGAM2 PGAM4 PGK1 PGK2 PGM1 PGM2 PKLR TPI1

Further genes annotated to more specific terms (15):
- SLC37A4 (solute carrier family 37 member 4)
- GOT2 (glutamic-oxaloacetic transaminase 2)
- G6PC3 (glucose-6-phosphatase catalytic subunit 3)
- PFKFB1 (6-phosphofructo-2-kinase/fructose-2,6-biphosphatase 1)
- GOT1 (glutamic-oxaloacetic transaminase 1)
- PFKFB3 (6-phosphofructo-2-kinase/fructose-2,6-biphosphatase 3)
- PFKFB2 (6-phosphofructo-2-kinase/fructose-2,6-biphosphatase 2)
- SLC25A11 (solute carrier family 25 member 11)
- SLC2A2 (solute carrier family 2 member 2)
- PFKFB4 (6-phosphofructo-2-kinase/fructose-2,6-biphosphatase 4)
- PC (pyruvate carboxylase)
- PANK1 (pantothenate kinase 1)
- MDH2 (malate dehydrogenase 2)
- PKM (pyruvate kinase M1/2)
- MPC1 (mitochondrial pyruvate carrier 1)
